Fe(III)-reduction and Fe(II) transport
Mus musculus, MouseCyc, ConsensusPathDB

Genes (1):
- Frrs1 (ferric-chelate reductase 1)
